Organism: Homo sapiens
Source: ChEA3 tissue library, endocrine glands
Content: genes co-expressed with the factor in samples of this tissue

Co-expressed genes (300):
ARL5B, RP4-814D15.1, ZNF887P, ZNF433, ZNF627, NUP58, MTND4P32, MAGEA12, ARRDC4, TET1P1, MKLN1, SUCLA2P2, ZBTB11, MAGEA1, RPL21P121, RP11-1070B7.2, SOCS4, RBM24, NCR3LG1, RAB8B, GPR3, RAD17P2, HMGB1P14, RP11-272L13.4, RASAL2,
RP11-30H9.1, AC073091.2, RLF, RALGAPA1P1, SHOX2, MCM7, CTBP2P8, RPL23AP30, CXADR, MAGEC2, RBL1, LIN54, RBM15, ZNF35, CFHR3, HBP1, BRAF, RRAGD, SLC19A2, ZNF44, RCOR1, DYRK3, FERMT2, RP11-225N10.3, NEU1,
ELL, RP11-959I15.1, KRASP1, RP11-393I2.2, LAMP2, ZNF367, MTND5P26, GPNMB, RP11-1070B7.3, SRPK2, CTD-2540L5.9, MYH13, ZFYVE1, PPP1R12A, ADAM20, ARHGAP5, RP11-673E1.3, PTGS2, ZNF700, ODC1, MTATP6P19, YES1, NUP153, WDR49, NUFIP2,
AC006539.3, ATAD2, KRT18P54, VCX3A, MAGEA9B, FAM111B, PHB1P12, ARL13B, DUTP2, RRN3, ARRDC3, MTCYBP32, KPNA4, DTL, M6PR, OCLM, GNG12, CELF1, RP3-407E4.4, RP11-767N6.2, RPL7AP65, CHD1, ZBTB34, MTPN, MFAP3,
LCORL, KLHL11, MAGEA2B, GAPVD1, MAGEA2, GCNT1P2, TIPARP, SEPTIN7P6, CSAG1, ZNF680P1, THAP12P3, H2AC15, OR2L1P, PPP1R15A, ZBTB10, HRK, GARRE1, RP11-272L13.2, AC004980.10, REV3L, YWHAG, ZNF625-ZNF20, RP11-406H23.5, PEX13, NEMP1,
DDX6, CTD-2269E23.2, IFRD1, ZNF324, TMEM38B, HACD2, RP11-235P11.1, ATP6V1B2, ZNF317, VMA21, EZH2, RP11-18B3.2, RP11-114M5.1, ZNF473, MTCO2P19, CKS1BP3, OTOGL, RBM27, H4C14, PPM1AP1, AKAP9, RP11-575G13.2, MMP16, TAF9, KLHL26,
B3GNT5, CTD-2561J22.2, AMD1, SGPP1, FANCB, SYNJ1, EPHA5, PI4K2A, BAZ1B, CTDSPL2, SLC39A14, ZNF136, RP11-403B2.10, PAGE2, GAS2L3, GEM, H4C4, NPAT, ZNF844, ZNF878, CRYZP1, ZNF146, CCNT1, MARK2P8, RP11-392O18.2,
KBTBD11-OT1, RP11-39C10.1, ARF1P3, MAGEA3, ARL8B, PDHA1P1, USP36, RP11-173G21.1, RP11-335E8.1, KIF24, EGFL6, RP13-228J13.6, ZNF654, CTB-152G17.5, WNT16, HDGFL1, XRCC3, KCTD7, EAF1, C4orf46, NBPF26, DSCR4, H2AC16, SEC61A2, RPRD1B,
HASPIN, FBXO33, RP11-753G20.2, ZNF300, RP11-330M2.4, ZNF292, PLD6, MXD1, CDK2, AHR, KLF10, MTCO3P19, DMRTA1, CTD-2522E6.4, SPAG9, ILRUN, TET3, AC092641.2, XRCC2, SMURF1, ZNF625, CBL, ZNF398, RPL12P24, PAXBP1,
MRPS18BP2, ZNF649, RP3-406C18.2, LBP, ALKBH1, PAICSP1, KRTAP19-1, FERP1, ADAM21, VAPA, E2F1, KYAT1, ZNF184, SDCBP, PLEKHF2, HNRNPA1P29, PNP, DBF4P1, VDAC1P12, RNF114, PTAR1, EIF4EP1, PRL, ZNF695, RBM48P1,
CLDND1, HECTD2, CDC42, TYRO3P, COX6A1P2, H2BP1, CDC25A, CD70, VN1R82P, ULBP3, CBX5P1, AC004980.7, PWWP2A, PPM1D, ZNF442, ZSCAN20, CHD8, CEND1, HEXB, ISL2, NFYA, PDE12, AC009541.1, RPS6KA3, RP11-420A21.1,
TCF24, AGFG1, SAR1A, SCML1, DDX20, PVR, EREG, RP11-109N23.5, RHOQP1, AC005776.1, ZKSCAN8, ATG14, ZNF805, SERPINB2, SIRT1, TEX10, VGF, FUBP1, AC002075.3, RP11-1174L13.2, RP11-63K6.1, TRPC4, RLIM, PUM1, RP11-757C15.4

Transcription factor: ZNF441 (zinc finger protein 441)
